microRNA: mmu-miR-7684-5p
Species: Mus musculus
Database: DIANA-TarBase v9

Targets supported by HITS-CLIP (3):
- Shprh (SNF2 histone linker PHD RING helicase)
- Pom121 (nuclear pore membrane protein 121)
- Golt1b (golgi transport 1B)
